Organism: Mus musculus
Source: singleCellBase
Tissue: Heart

Markers, PMID 30943771 (2):
- Gypa (glycophorin A)
- Snca (synuclein, alpha)

Cell type: Erythrocytes, Heart
Papers: Adventitial Cell Atlas of wt (Wild Type) and ApoE (Apolipoprotein E)-Deficient Mouse Defined by Single-Cell RNA Sequencing
